GO term: endoplasmic reticulum membrane
Organism: Mus musculus
Source: Gene Ontology annotations (part 2 of 2)
Aspect: cellular component
Evidence codes: EXP inferred from experiment; IBA biological aspect of ancestor; IC inferred by curator; IDA direct assay; IEA electronic annotation; IEP expression pattern; IGI genetic interaction; IMP mutant phenotype; ISA sequence alignment; ISM sequence model; ISO sequence orthology; ISS sequence or structural similarity; NAS non-traceable author statement; TAS traceable author statement
The lipid bilayer surrounding the endoplasmic reticulum.
Identifier: GO:0005789
Synonyms: ER membrane
Parent terms: is a organelle membrane; part of nuclear outer membrane-endoplasmic reticulum membrane network; part of endoplasmic reticulum subcompartment
Child terms with annotated genes: glycosylphosphatidylinositol-N-acetylglucosaminyltransferase (GPI-GnT) complex (8); ER ubiquitin ligase complex (7); signal peptidase complex (7); oligosaccharyltransferase complex (14); fatty acid elongase complex (2); rough endoplasmic reticulum membrane (29); smooth endoplasmic reticulum membrane (8); dolichyl-phosphate-mannose-protein mannosyltransferase complex (2); SREBP-SCAP-Insig complex (3); sarcoplasmic reticulum membrane (41); VCP-NPL4-UFD1 AAA ATPase complex (9); Derlin-1-VIMP complex (2); Derlin-1 retrotranslocation complex (8); extrinsic component of endoplasmic reticulum membrane (1); GPI-anchor transamidase complex (5); MHC class I peptide loading complex (18); UDP-N-acetylglucosamine transferase complex (9); EMC complex (12); lumenal side of endoplasmic reticulum membrane (37); cytoplasmic side of endoplasmic reticulum membrane (38); endoplasmic reticulum tubular network membrane (5); perinuclear endoplasmic reticulum membrane (3); IRE1-TRAF2-ASK1 complex (4)

Genes annotated directly, continued:
- Zdhhc16: located in, EXP PMID:12021275; IEA
- Tm7sf2: is active in, IMP PMID:18785926; IBA; IEA; ISO | located in, ISS; IEA
- Arv1: is active in, IMP PMID:20663892 | located in, ISS; IEA; ISO
- Slc27a1 (solute carrier family 27 (fatty acid transporter), member 1): is active in, IBA | located in, TAS
- Creb3l2: located in, EXP PMID:17178827; TAS; IEA
- Lpin2: is active in, IDA PMID:18694939; IBA | located in, IDA PMID:19717560; IEA
- Nfe2l1: located in, EXP PMID:16872277; EXP PMID:17705787; EXP PMID:18990090; EXP PMID:20629635; 5 more
- Clcc1: is active in, IBA | located in, IDA PMID:37142673; IEA; ISO
- Vcp (valosin containing protein): is active in, ISO | located in, IDA PMID:12847084; IEA; ISO
- Abcb9: located in, IEA; ISO; ISO PMID:11011155
- Pofut4: is active in, ISO PMID:39775168 | located in, ISS; IEA; ISO
- Clstn1: located in, EXP PMID:12972431; IEA; ISO
- Sppl2c: located in, IDA (part of spermatid) PMID:30733280; IDA PMID:30733281; IDA PMID:35960805; ISS; 2 more
- Nox4: located in, EXP PMID:23393389; IEA; ISO
- Lclat1: located in, EXP PMID:15152008; IEA; ISO
- Myorg (myogenesis regulating glycosidase (putative)): located in, IDA PMID:19706595; IEA; ISO
- Mrln: is active in, IDA PMID:27923914
- Itpr1: is active in, IBA; ISO | located in, IDA (part of fibroblast) PMID:15613488; IDA PMID:28416699; ISS; IEA; 1 more
- Steep1: is active in, IEA; ISO | located in, ISS; IEA
- Traf3ip3: located in, ISO PMID:31390091
- Ube2j2: located in, EXP PMID:12082160; IEA
- Lrrk2: located in, EXP PMID:17120249; EXP PMID:25201882; IEA; ISO
- G6pc1: located in, TAS; ISS; IEA
- Smpd5: located in, EXP PMID:20378533; IDA PMID:21183079; IEA

Genes annotated directly: is active in, IBA (38):
Sgms2, Lman1l, F830016B08Rik, Faim2, Vti1a, Cyb561d1, Sel1l2, Chpt1, Gm12185, Lman2, Gm5431, Irgm1, Slc35b2, Tgtp1, Faxdc2, Abhd12b, Dnajc25, Myrfl, Tapt1, Calr, Tgtp2, Sgms1, Vti1b, Tmbim1, Slc27a6,
Slc35b3, Dpy19l4, 9930111J21Rik1, Fmn1, Gm4841, Grina, Cnih4, Tram2, Irgm2, Calr3, Igtp, Slc27a3, Tex261

Genes annotated directly: is active in, IBA | located in, IEA (10):
- Ero1b
- Dgat2l6 (diacylglycerol O-acyltransferase 2-like 6)
- Bcap29 (B cell receptor associated protein 29)
- Reep4 (receptor accessory protein 4)
- Tram1l1 (translocation associated membrane protein 1-like 1)
- Mogat1 (monoacylglycerol O-acyltransferase 1)
- Clgn (calmegin)
- Jph4 (junctophilin 4)
- Reep3 (receptor accessory protein 3)
- Lmf2 (lipase maturation factor 2)

Genes annotated directly: located in, ISS; IEA (61):
Abcc12, Abcg1, Alg1, Armc10, Atg2b, Bltp2, Cd74, Cln8, Cyp1a2, Cyp26b1, Cyp2r1, Cyp39a1, Cyp7a1, Cyp7b1, Cyp8b1, Dhh, Eif5a2, Extl3, Fads2b, Fmo3, Fmo4, Fmo5, Gpr37, Hmox2, Ihh,
Ikbip, Lrit3, Lrrc8b, Lrrc8c, Mctp1, Mgst2, Minar2, Pafah2, Pgrmc1, Pigs, Pigt, Pigu, Pnpla8, Ptgis, Rab5if, Rab9, Rint1, Sec24a, Sec31b, Sec61a2, Serp1, Serp2, Shisa3, Sort1, Sptlc3,
Srebf2, Srprb, Taar1, Tapbpl, Tex2, Tmem109, Tmem151b, Tmem39b, Tmem86b, Tmt1b, Zdhhc20

Genes annotated directly: is active in, IBA | located in, ISS; IEA; ISO (64):
- Acer3 (alkaline ceramidase 3)
- Alg5 (ALG5 dolichyl-phosphate beta-glucosyltransferase)
- Arl6ip1 (ADP-ribosylation factor-like 6 interacting protein 1)
- Aup1 (ancient ubiquitous protein 1)
- Bcap31 (B cell receptor associated protein 31)
- Ccdc47 (coiled-coil domain containing 47)
- Derl1 (Der1-like domain family, member 1)
- Derl2 (Der1-like domain family, member 2)
- Derl3 (Der1-like domain family, member 3)
- Dhrs9 (dehydrogenase/reductase 9)
- Dnajb12 (DnaJ heat shock protein family (Hsp40) member B12)
- Dnajb14 (DnaJ heat shock protein family (Hsp40) member B14)
- Dnajc18 (DnaJ heat shock protein family (Hsp40) member C18)
- Dpm1 (dolichyl-phosphate mannosyltransferase subunit 1, catalytic)
- Dpm3 (dolichyl-phosphate mannosyltransferase polypeptide 3)
- Erlin1 (ER lipid raft associated 1)
- Erlin2 (ER lipid raft associated 2)
- Erp44
- Esyt1 (extended synaptotagmin-like protein 1)
- Esyt2 (extended synaptotagmin-like protein 2)
- Esyt3 (extended synaptotagmin-like protein 3)
- Fdft1 (farnesyl diphosphate farnesyl transferase 1)
- Gramd2a (GRAM domain containing 2A)
- Hacd1 (3-hydroxyacyl-CoA dehydratase 1)
- Hacd2 (3-hydroxyacyl-CoA dehydratase 2)
- Hacd3 (3-hydroxyacyl-CoA dehydratase 3)
- Hacd4 (3-hydroxyacyl-CoA dehydratase 4)
- Hpd (4-hydroxyphenylpyruvic acid dioxygenase)
- Hsd17b2 (hydroxysteroid (17-beta) dehydrogenase 2)
- Ier3ip1 (immediate early response 3 interacting protein 1)
- Kdsr (3-ketodihydrosphingosine reductase)
- Lman2l (lectin, mannose-binding 2-like)
- Mogs (mannosyl-oligosaccharide glucosidase)
- Ncln (nicalin)
- Nomo1 (nodal modulator 1)
- Pigv (phosphatidylinositol glycan anchor biosynthesis, class V)
- Pigz (phosphatidylinositol glycan anchor biosynthesis, class Z)
- Retreg1 (reticulophagy regulator 1)
- Retreg2 (reticulophagy regulator family member 2)
- Rhbdf1 (rhomboid 5 homolog 1)
- Rnf186 (ring finger protein 186)
- Rtn2 (reticulon 2 (Z-band associated protein))
- Samd8 (sterile alpha motif domain containing 8)
- Scd4 (stearoyl-coenzyme A desaturase 4)
- Sel1l (sel-1 suppressor of lin-12-like (C. elegans))
- Sgpp2 (sphingosine-1-phosphate phosphatase 2)
- Slc33a1 (solute carrier family 33 (acetyl-CoA transporter), member 1)
- Slc35b4 (solute carrier family 35, member B4)
- Slc37a1 (solute carrier family 37 (glycerol-3-phosphate transporter), member 1)
- Slc37a2 (solute carrier family 37 (glycerol-3-phosphate transporter), member 2)
- Slc37a3 (solute carrier family 37 (glycerol-3-phosphate transporter), member 3)
- Slc39a13 (solute carrier family 39 (metal ion transporter), member 13)
- Slc39a7 (solute carrier family 39 (zinc transporter), member 7)
- Smim30 (small integral membrane protein 30)
- Tm6sf2 (transmembrane 6 superfamily member 2)
- Tmem170 (transmembrane protein 170)
- Tmem208 (transmembrane protein 208)
- Tmem213 (transmembrane protein 213)
- Tmem39a (transmembrane protein 39a)
- Tmtc2 (transmembrane and tetratricopeptide repeat containing 2)
- Wfs1 (wolframin ER transmembrane glycoprotein)
- Xk (X-linked Kx blood group antigen, Kell and VPS13A binding protein)
- Xxylt1 (xyloside xylosyltransferase 1)
- Zmpste24 (zinc metallopeptidase, STE24)

Genes annotated directly: located in, ISS; IEA; ISO (216):
Abcb6, Abcd1, Acsl6, Agpat1, Agpat5, Aldh3a2, Alg13, Alg14, Alg2, Ankle2, Apoo, Asph, Atg2a, Atl2, Atp10a, Atp10b, Atp11a, Atp11c, Atp2a1, Atp2a3, Atp6ap1, Atp8b2, Atp8b3, B3gat1, Bax,
Bfar, Bnip1, Bsg, Calhm1, Calu, Caml, Cant1, Casp4, Cdc50b, Cdipt, Cdkal1, Cers1, Cftr, Chrm3, Clcn4, Cln3, Clptm1l, Ctdnep1, Cyp19a1, Cyp1a1, Cyp2e1, Cyp2s1, Cyp2u1, Cyp4a10, Cyp4v3,
Degs1, Dhrs7, Dhrs7b, Dio1, Dio2, Disp3, Dlg1, Dnajb2, Dnajc16, Drd1, Dse, Egfr, Eif5a, Elapor1, Ermp1, Fate1, Ficd, Flvcr2, Fmo1, Gabarapl2, Get1, Gorasp2, Gpaa1, Gria1, Grip1,
Grm6, Gucy2c, Gucy2e, Hacl2, Has2, Hsd3b2, Kdelr1, Kdelr2, Kdelr3, Ksr1, Lbr, Ldaf1, Lmbrd1, Lpcat4, Lpgat1, Lrrc8e, Ltc4s, Mapkap1, Marchf2, Marchf5, Marchf8, Mblac2, Mboat7, Mospd2, Mr1,
Mtor, Nat8, Necab3, Neu4, Nsg1, Osbpl5, Otulinl, Panx1, Parp16, Pgap1, Phtf1, Pi4k2b, Piezo1, Piga, Pigc, Pigh, Pigk, Pigl, Pigm, Pigw, Pigyl, Pitpnb, Pitpnm1, Pja2, Pkmyt1,
Pla2g4c, Plpp2, Plpp3, Plpp6, Pmel, Psen1, Psen2, Ptchd3, Rab18, Retreg3, Rheb, Rictor, Rnf13, Rnf139, Rnf185, Rnf19b, Rnf5, Rpe65, Sacm1l, Sar1a, Sdr16c5, Sec11a, Sec11c, Sec13, Sec16a,
Sec16b, Sec22a, Sec23b, Sec61a1, Sec61b, Sec61g, Serinc1, Slc10a7, Slc16a11, Slc17a3, Slc30a1, Slc39a1, Slmap, Sorl1, Spast, Spcs2, Spcs3, Sppl3, Stbd1, Stim1, Stimate, Sts, Stx17, Surf4, Tbxas1,
Tecr, Tm4sf20, Tmc8, Tmcc1, Tmcc2, Tmcc3, Tmco4, Tmco5a, Tmed1, Tmed10, Tmed3, Tmem14a, Tmem174, Tmem43, Tmem63c, Tmx3, Tmx4, Tor1a, Trim13, Uba5, Ubxn4, Ubxn8, Ugt1a1, Ugt1a7c, Ugt1a9,
Ugt2b5, Usp19, Vmp1, Vps13a, Vps13c, Wls, Xbp1, Zdhhc1, Zdhhc12, Zdhhc14, Zdhhc2, Zdhhc22, Zdhhc4, Zdhhc6, Zfyve1, Zw10

Genes annotated directly: located in, IEA (175):
Ugt1a2 Cyp2d12 Pip4k2b Sez6l Cyp2c40 Acsl3 Cyb5rl Scara3 Unc93b1 Shisa5 Cyp4f16 Gulo Cyp2c65 Dnajc1 Sec22c Cyp2b9 Tlr3 Cyp2d9 Ltap1 Osbpl7 Cyp2j12 Pom121 Ssr4 Erap1 Mrap
Cyp4a30b Cyp2j7 Flrt2 Cyp2g1 Fa2h Ei24 Rasgrf2 Scfd1 Pitpnm2 Mrap2 Stx18 Fmo6 Ssr2 Ebpl Ptgfrn Cyp4f18 Hsd3b7 Dipk1b Flrt1 Nr3c2 Tmem132a Cyp2c69 Cyp4f37 Cnih1 Tmed5
Tmed4 Rnf43 Tmed11 G6pc3 Cyp4a29 Cyp2d34 Ptpn5 Cyp2c67 Cyp2d22 Cyp3a25 Rasgrp1 Mospd1 Sez6l2 Extl1 Ergic2 Ssr3 Cyp4f17 Hhatl Cyp26a1 Cyp2a5 Ugt1a6a Smim14 Faah Card19 Creb3l4
Stim2 Cyp2t4 Ankrd13c Cyp2j8 Sec24d Agtrap Cyp2ab1 Tmem106c Tmed7 Ddn Jkamp Acsl5 Rdh10 Use1 Cyp4x1 Cyp2j5 Cyp2j13 Fkbp2 Cnih2 Tmem129 Cyp3a13 Ugt1a5 Uchl1 Cyp4f15 Cyp4b1
Upk3a Mmp23 Dnajc14 Dipk1a Sptssb Pml Tlr7 Jsrp1 Cyp4a14 Sec63 Cyp2d26 Prss56 Fmo13 Plpp7 Tmed6 Tmed9 Ephx1 Ugt1a6b Cyp2b10 Lctl Nup210 Cyp2c66 Cyp2b19 Mlec Klhl14
Alox5ap Fads3 Flrt3 Cyp2a12 Por Eva1a Extl2 Txndc11 Sptlc2 BC016579 Cyp2j11 Bltp1 Duoxa1 Mapk8ip1 Cyp2j9 Cyp2b13 Cyp4f13 Cyp3a57 Rnf103 Tor1aip2 Shisa2 Cyp2d11 Cyp2a22 Fmo9 Tmem214
Cyp2f2 Gm4847 Cyp2c70 Gsg1 Sgk1 Fmo2 Cyp2c68 Ubac2 Cyp2a4 Cyp2d40 Cyp2j6 Rab2b Tmc6 Ptgs1 Cyb5r1 Cyp3a59 Dipk1c Ssr1 Erg28 Lrrc59 Atp6ap1l Triqk Cyp2d10 Cyp2b23 Cyb5r2

Genes annotated directly: located in, IEA; ISO (60):
- Ano5 (anoctamin 5)
- Anxa7 (annexin A7)
- Becn1 (beclin 1, autophagy related)
- Bet1 (Bet1 golgi vesicular membrane trafficking protein)
- C2cd2l (C2 calcium-dependent domain containing 2-like)
- Cybc1 (cytochrome b 245 chaperone 1)
- Cyp2c29 (cytochrome P450, family 2, subfamily c, polypeptide 29)
- Cyp2c37 (cytochrome P450, family 2. subfamily c, polypeptide 37)
- Cyp2c38 (cytochrome P450, family 2, subfamily c, polypeptide 38)
- Cyp2c39 (cytochrome P450, family 2, subfamily c, polypeptide 39)
- Cyp2c55 (cytochrome P450, family 2, subfamily c, polypeptide 55)
- Cyp3a11 (cytochrome P450, family 3, subfamily a, polypeptide 11)
- Cyp3a16 (cytochrome P450, family 3, subfamily a, polypeptide 16)
- Cyp3a41a (cytochrome P450, family 3, subfamily a, polypeptide 41A)
- Cyp3a44 (cytochrome P450, family 3, subfamily a, polypeptide 44)
- Cyp4a31 (cytochrome P450, family 4, subfamily a, polypeptide 31)
- Cyp4a32 (cytochrome P450, family 4, subfamily a, polypeptide 32)
- Cyp4f14 (cytochrome P450, family 4, subfamily f, polypeptide 14)
- Cyp4f39 (cytochrome P450, family 4, subfamily f, polypeptide 39)
- Cyp4f40 (cytochrome P450, family 4, subfamily f, polypeptide 40)
- Degs1l (delta 4-desaturase, sphingolipid 1 like)
- Dpm2 (dolichyl-phosphate mannosyltransferase subunit 2, regulatory)
- Epm2a (epilepsy, progressive myoclonic epilepsy, type 2 gene alpha)
- Gm6993 (predicted gene 6993)
- Gper1 (G protein-coupled estrogen receptor 1)
- Gpx8 (glutathione peroxidase 8 (putative))
- Hmgcll1 (3-hydroxymethyl-3-methylglutaryl-Coenzyme A lyase-like 1)
- Hsd3b3 (hydroxy-delta-5-steroid dehydrogenase, 3 beta- and steroid delta-isomerase 3)
- Hsd3b4 (hydroxy-delta-5-steroid dehydrogenase, 3 beta- and steroid delta-isomerase 4)
- Hsd3b5 (hydroxy-delta-5-steroid dehydrogenase, 3 beta- and steroid delta-isomerase 5)
- Hsd3b9 (hydroxy-delta-5-steroid dehydrogenase, 3 beta- and steroid delta-isomerase 9)
- Hsp90b1 (heat shock protein 90, beta (Grp94), member 1)
- Kcna2 (potassium voltage-gated channel, shaker-related subfamily, member 2)
- Lrrc8d (leucine rich repeat containing 8D)
- Man1b1 (mannosidase, alpha, class 1B, member 1)
- Oca2 (oculocutaneous albinism II)
- Osbp (oxysterol binding protein)
- Osbpl8 (oxysterol binding protein-like 8)
- P4htm
- Pdcd6 (programmed cell death 6)
- Pex16 (peroxisomal biogenesis factor 16)
- Pigq (phosphatidylinositol glycan anchor biosynthesis, class Q)
- Pnpla6 (patatin-like phospholipase domain containing 6)
- Pskh1 (protein serine kinase H1)
- Ptpn1 (protein tyrosine phosphatase, non-receptor type 1)
- Rab2a (RAB2A, member RAS oncogene family)
- Sdcbp (syndecan binding protein)
- Sec24b (SEC24 homolog B, COPII coat complex component)
- Sec24c (SEC24 homolog C, COPII coat complex component)
- Sec31a (SEC31 homolog A, COPII coat complex component)
- Selenos (selenoprotein S)
- Sptssa (serine palmitoyltransferase, small subunit A)
- Sri (sorcin)
- Tespa1 (thymocyte expressed, positive selection associated 1)
- Tmem238l (transmembrane protein 238 like)
- Ugt1a8 (UDP glucuronosyltransferase 1 family, polypeptide A8)
- Ugt2b1 (UDP glucuronosyltransferase 2 family, polypeptide B1)
- Ugt2b35 (UDP glucuronosyltransferase 2 family, polypeptide B35)
- Ugt2b36 (UDP glucuronosyltransferase 2 family, polypeptide B36)
- Vma12 (vacuolar ATPase assembly factor VMA12)

Genes annotated directly: is active in, IBA | located in, IEA; ISO (21):
- Rtn3 (reticulon 3)
- Slc27a2 (solute carrier family 27 (fatty acid transporter), member 2)
- Tbc1d20 (TBC1 domain family, member 20)
- Elovl1 (ELOVL fatty acid elongase 1)
- Slc35b1 (solute carrier family 35, member B1)
- Vma21 (VMA21 vacuolar H+-ATPase homolog (S. cerevisiae))
- Slc27a5 (solute carrier family 27 (fatty acid transporter), member 5)
- Lrit1 (leucine-rich repeat, immunoglobulin-like and transmembrane domains 1)
- Scd2 (stearoyl-Coenzyme A desaturase 2)
- Ergic3 (ERGIC and golgi 3)
- Elovl7 (ELOVL fatty acid elongase 7)
- Slc35g1 (solute carrier family 35, member G1)
- Jagn1 (jagunal vesicle mediated transporter 1)
- Slc27a4 (solute carrier family 27 (fatty acid transporter), member 4)
- Ghitm (growth hormone inducible transmembrane protein)
- Cyb5a (cytochrome b5 type A (microsomal))
- Rtn1 (reticulon 1)
- Tmbim4 (transmembrane BAX inhibitor motif containing 4)
- Scd3 (stearoyl-coenzyme A desaturase 3)
- Hsd11b1 (hydroxysteroid 11-beta dehydrogenase 1)
- Ergic1 (endoplasmic reticulum-golgi intermediate compartment 1)

Genes annotated directly: located in, ISS; ISO (5):
Tyro3, Hpn, Usp17le, Creb3, Slc30a5

Genes annotated directly: located in, ISO (59):
Antxr2, Cacfd1, Cd1d1, Cdc14b, Clic4, Dhrs7l, Entpd2, Furin, H2-D1, H2-Eb1, H2-Eb2, H2-K1, H2-L, H2-Q1, H2-Q10, H2-Q2, H2-Q4, H2-Q6, H2-Q7, H2-Q8, H2-T23, Ifi27, Ifi27l2a, Ifi27l2b, Kcnk12,
Kcnk2, Kcnma1, Mlana, Nat8f1, Nat8f2, Nat8f3, Nat8f4, Nat8f5, Nat8f7, Ndrg4, Pgap3, Pigp, Rab1a, Rdh1, Rdh12, Rdh16f2, Rdh9, Rnft1, Slc18a1, Slc28a3, Slc35a2, Slc9a6, Spink5, Tkt, Tmem116,
Tpte, Trpm8, Ugt2b37, Ugt2b38, Usp17la, Usp17lb, Usp17lc, Usp17ld, Zdhhc11

Genes annotated directly: located in, TAS (34):
- Or52p1 (olfactory receptor family 52 subfamily P member 1)
- Or2c1 (olfactory receptor family 2 subfamily C member 1)
- Or8b55 (olfactory receptor family 8 subfamily B member 55)
- Or5t5 (olfactory receptor family 5 subfamily T member 5)
- Or6ae1 (olfactory receptor family 6 subfamily AE member 1)
- Or51m1 (olfactory receptor family 51 subfamily M member 1)
- Or2l13b (olfactory receptor family 2 subfamily L member 13B)
- Or5j1 (olfactory receptor family 5 subfamily J member 1)
- Rtp1 (receptor transporter protein 1)
- Or9q2 (olfactory receptor family 9 subfamily Q member 2)
- Or10j5 (olfactory receptor family 10 subfamily J member 5)
- Mbtps2 (membrane-bound transcription factor peptidase, site 2)
- Or8b56 (olfactory receptor family 8 subfamily B member 56)
- Or5b21 (olfactory receptor family 5 subfamily B member 21)
- Or13p5 (olfactory receptor family 13 subfamily P member 5)
- Notch1 (notch 1)
- Pld2 (phospholipase D2)
- Or7c70 (olfactory receptor family 7 subfamily C member 70)
- Pld6 (phospholipase D family member 6)
- Rtp2 (receptor transporter protein 2)
- Or10a4 (olfactory receptor family 10 subfamily A member 4)
- Or52ab4 (olfactory receptor family 52 subfamily AB member 4)
- Or8a1b (olfactory receptor family 8 subfamily A member 1B)
- Or2bd2 (olfactory receptor family 2 subfamily BD member 2)
- Gdpd5 (glycerophosphodiester phosphodiesterase domain containing 5)
- Or7a40 (olfactory receptor family 7 subfamily A member 40)
- Or11a4 (olfactory receptor family 11 subfamily A member 4)
- Gpam (glycerol-3-phosphate acyltransferase, mitochondrial)
- Or2w6 (olfactory receptor family 2 subfamily W member 6)
- Or8k1 (olfactory receptor family 8 subfamily K member 1)
- Or5bh3 (olfactory receptor family 5 subfamily BH member 3)
- Or10ak7 (olfactory receptor family 10 subfamily AK member 7)
- Or2a25 (olfactory receptor family 2 subfamily A member 25)
- Or6k6 (olfactory receptor family 6 subfamily K member 6)

Genes annotated directly: is active in, IEA; ISO | located in, ISS; IEA; ISO (4):
- Vkorc1 (vitamin K epoxide reductase complex, subunit 1)
- Zdhhc9 (zinc finger, DHHC domain containing 9)
- Srd5a3 (steroid 5 alpha-reductase 3)
- Insig2 (insulin induced gene 2)

Genes annotated directly: located in, TAS; IEA (5):
- Grin1 (glutamate receptor, ionotropic, NMDA1 (zeta 1))
- Ppp1r15a (protein phosphatase 1, regulatory subunit 15A)
- Grin2b (glutamate receptor, ionotropic, NMDA2B (epsilon 2))
- Grin3b (glutamate receptor, ionotropic, NMDA3B)
- Pld1 (phospholipase D1)

Genes annotated directly: is active in, ISS; IEA; ISO | located in, ISS; IEA (5):
- Alg3 (ALG3 alpha-1,3- mannosyltransferase)
- Cdk5rap3 (CDK5 regulatory subunit associated protein 3)
- Eef1a2 (eukaryotic translation elongation factor 1 alpha 2)
- Tmem260 (transmembrane protein 260)
- Uxs1 (UDP-glucuronate decarboxylase 1)

Genes annotated directly: is active in, IBA | located in, ISS; IEA (7):
- Alg12 (ALG12 alpha-1,6-mannosyltransferase)
- Alg6 (ALG6 alpha-1,3-glucosyltransferase)
- Alg9 (ALG9 alpha-1,2-mannosyltransferase)
- Awat1 (acyl-CoA wax alcohol acyltransferase 1)
- Rnf121 (ring finger protein 121)
- Srpra (signal recognition particle receptor alpha)
- Tex264 (testis expressed gene 264 ER-phagy receptor)

Genes annotated directly: is active in, ISO | located in, ISS; IEA; ISO (7):
Hmox1, Lss, Mgst1, Rab43, Rnf26, Tap1, Znrf4

Genes annotated directly: is active in, IBA | located in, IEA; ISS; ISO (7):
Rce1, Saraf, Hmgcr, Yif1a, Vapb, Tmco1, Wdr83os

Genes annotated directly: located in, ISO; IEA (5):
- Npr1 (natriuretic peptide receptor 1)
- Pnpt1 (polyribonucleotide nucleotidyltransferase 1)
- P2rx6 (purinergic receptor P2X, ligand-gated ion channel, 6)
- Gabbr1 (gamma-aminobutyric acid type B receptor subunit 1)
- Prkn (parkin RBR E3 ubiquitin protein ligase)

Genes annotated directly: located in, IEA; ISS; ISO (5):
Ormdl1, Rsad2, Pigx, Duoxa2, Ormdl3

Genes annotated directly: is active in, IBA; ISO | located in, ISS; IEA; ISO (4):
- Marchf6 (membrane associated ring-CH-type finger 6)
- Dolk (dolichol kinase)
- Tmx2 (thioredoxin-related transmembrane protein 2)
- Tmbim6 (transmembrane BAX inhibitor motif containing 6)

Genes annotated directly: is active in, ISS; ISO | located in, ISS; IEA; ISO (4):
- Cyb5r3 (cytochrome b5 reductase 3)
- Alg10 (ALG10 alpha-1,2-glucosyltransferase)
- Tmem147 (transmembrane protein 147)
- Tmx1 (thioredoxin-related transmembrane protein 1)

Complexes and other annotated entities (6):
- Endoplasmic reticulum membrane complex, EMC8 variant: located in, NAS PMID:29242231
- Endoplasmic reticulum membrane complex, EMC9 variant: located in, NAS PMID:29242231
- Gamma-secretase complex, Aph1a-Psen1 variant: located in, NAS PMID:15274632
- Oligosaccharyltransferase complex A: located in, NAS PMID:31831667
- Oligosaccharyltransferase complex B, MAGT1 variant: located in, NAS PMID:31831667
- Oligosaccharyltransferase complex B, TUSC3 variant: located in, NAS PMID:31831667

Further genes annotated to more specific terms (86):
- H2-T24 (histocompatibility 2, T region locus 24)
- H2-M9 (histocompatibility 2, M region locus 9)
- Aqp8 (aquaporin 8)
- H2-Q9 (histocompatibility 2, Q region locus 9)
- Ugt3a1 (UDP glycosyltransferases 3 family, polypeptide A1)
- H2-M1 (histocompatibility 2, M region locus 1)
- Camk2d (calcium/calmodulin-dependent protein kinase II, delta)
- Rnf125 (ring finger protein 125)
- H2-M10.1 (histocompatibility 2, M region locus 10.1)
- Nos1 (nitric oxide synthase 1, neuronal)
- Ugt3a2 (UDP glycosyltransferases 3 family, polypeptide A2)
- Erlec1
- Akap6 (A kinase anchor protein 6)
- H2-T27 (histocompatibility 2, T region locus 27)
- Faf2 (Fas associated factor family member 2)
- Ubxn1 (UBX domain protein 1)
- Slc30a7 (solute carrier family 30 (zinc transporter), member 7)
- H2-T5 (histocompatibility 2, T region locus 5)
- Sppl2b (signal peptide peptidase like 2B)
- Nos1ap (nitric oxide synthase 1 (neuronal) adaptor protein)
- Epm2aip1 (EPM2A interacting protein 1)
- Tmem38a (transmembrane protein 38A)
- Aldob (aldolase B, fructose-bisphosphate)
- Srl (sarcalumenin)
- Gnrh1 (gonadotropin releasing hormone 1)
- H2-M3 (histocompatibility 2, M region locus 3)
- Ttyh1 (tweety family member 1)
- Uba1 (ubiquitin-like modifier activating enzyme 1)
- Fkbp1b (FK506 binding protein 1b)
- Rpl27 (ribosomal protein L27)
- Rho (rhodopsin)
- Pdia3 (protein disulfide isomerase associated 3)
- Has3 (hyaluronan synthase 3)
- Suco (SUN domain containing ossification factor)
- Ubxn7 (UBX domain protein 7)
- Mmgt2 (membrane magnesium transporter 2)
- H2-T22 (histocompatibility 2, T region locus 22)
- H2-T3 (histocompatibility 2, T region locus 3)
- Tmem97 (transmembrane protein 97)
- Art1 (ADP-ribosyltransferase 1)
- Traf2 (TNF receptor-associated factor 2)
- Rps29 (ribosomal protein S29)
- Casq1 (calsequestrin 1)
- H2-M10.6 (histocompatibility 2, M region locus 10.6)
- Rps28 (ribosomal protein S28)
- Afg2b (AFG2 AAA ATPase homolog B)
- B2m (beta-2 microglobulin)
- Ryr2 (ryanodine receptor 2, cardiac)
- Plod1 (procollagen-lysine, 2-oxoglutarate 5-dioxygenase 1)
- Strit1 (small transmembrane regulator of ion transport 1)
- H2-M10.4 (histocompatibility 2, M region locus 10.4)
- Hrc (histidine rich calcium binding protein)
- Fkbp1a (FK506 binding protein 1a)
- Ryr3 (ryanodine receptor 3)
- Map3k5 (mitogen-activated protein kinase kinase kinase 5)
- Cherp
- Dhrs7c (dehydrogenase/reductase 7C)
- Napepld (N-acyl phosphatidylethanolamine phospholipase D)
- Rp9 (retinitis pigmentosa 9 (human))
- Rps26 (ribosomal protein S26)
- Ryr1 (ryanodine receptor 1, skeletal muscle)
- H2-M10.2 (histocompatibility 2, M region locus 10.2)
- Maco1 (macoilin 1)
- Os9 (amplified in osteosarcoma)
- H2-M10.5 (histocompatibility 2, M region locus 10.5)
- Ufd1 (ubiquitin recognition factor in ER-associated degradation 1)
- Fabp1 (fatty acid binding protein 1, liver)
- H2-M11 (histocompatibility 2, M region locus 11)
- Syne2 (spectrin repeat containing, nuclear envelope 2)
- Nploc4 (NPL4 homolog, ubiquitin recognition factor)
- Pi4kb (phosphatidylinositol 4-kinase beta)
- Faf1 (Fas-associated factor 1)
- H2-M10.3 (histocompatibility 2, M region locus 10.3)
- Camk2g (calcium/calmodulin-dependent protein kinase II gamma)
- Camk2b (calcium/calmodulin-dependent protein kinase II, beta)
- Sppl2a (signal peptide peptidase like 2A)
- Ftcd (formiminotransferase cyclodeaminase)
- H2-M2 (histocompatibility 2, M region locus 2)
- Has1 (hyaluronan synthase 1)
- Pik3r1 (phosphoinositide-3-kinase regulatory subunit 1)
- Plod2 (procollagen lysine, 2-oxoglutarate 5-dioxygenase 2)
- Zc3h12a (zinc finger CCCH type containing 12A)
- Trdn (triadin)
- Fam8a1 (family with sequence similarity 8, member A1)
- H2-M5 (histocompatibility 2, M region locus 5)
- 2410137M14Rik (RIKEN cDNA 2410137M14 gene)
